# Endopiriform nucleus, dorsal part

Organism: Mus musculus (genes given as human orthologs)
Source: Harmonizome dataset Allen Brain Atlas Adult Mouse Brain Tissue Gene Expression Profiles
Set type: tissue
Association: gene-tissue associations by differential expression of gene across tissues
Measurement: gene expression by in situ hybridization

High expression (285):
CATSPERB, RTN1, GNB4, PRSS12, PTGS1, IGSF21, HIPK4, TMEM247, CYLD, CALN1, GPR155, SYNDIG1L, HS3ST2, SDK1, WARS2, CSNK2A1, CCN2, CABP2, PRRC1, PCIF1, SLC37A2, GSTK1, LYPLA2, RXRG, TAS2R31,
PKN1, NFYA, IDH3A, C12orf71, VIPAS39, TFEC, NTRK3, PIBF1, ADD1, B3GNT2, PRPF39, GAL3ST3, PDE7B, MELK, AMZ1, ATOH8, ZNF446, TFDP1, KREMEN1, CCDC80, NR0B1, SLC17A4, GXYLT2, KICS2, PADI3,
LANCL2, RTN4, GNB5, ST3GAL1, IVNS1ABP, HMGCR, CIT, COL23A1, FAM76A, LRRIQ1, LRRC66, SHB, SLC22A1, ISLR2, RARB, TRIM50, MMADHC, SELENOW, ANKRA2, ZNF777, ASIC4, NMT2, BMP3, HMBS, KCNMB4,
ANKEF1, FARP1, MUC20, XKR7, NGEF, LOC728637, RASD2, TPD52, ROM1, CLRN1, TXNDC15, GCNT2, PPP2R2A, PTPRG, LARS1, LSM14B, GNAO1, SLC39A11, MAN2B1, TTPA, RPS6KA5, RMND5B, KLHL41, SLC25A14, C19orf67,
ADORA2B, PHACTR1, NPM2, BBIP1, WNT11, HTR2A, STK26, CAMK1, PDGFC, CMTM2, RGS9, LRFN2, B3GALT2, LRRK2, SERPINA9, OCRL, CAP1, CD19, ZBTB10, GPATCH1, LUZP2, PRKCI, ATPSCKMT, RNF167, JDP2,
CS, TOGARAM2, VOPP1, RNF138, SEMA4B, DRD1, SLC2A2, GALNT14, GMEB1, ZNF697, TENM4, INSIG2, SPEG, CWH43, SREBF2, BRPF3, MALSU1, AP3S1, CTCF, PHYHIPL, DNAH14, ARPC3, FOXN4, CAV2, TRPM8,
POLE2, TCTN3, SMPD3, TMEM50A, FSD2, ERCC1, GRINA, EFL1, KIAA1217, TMC2, GABRB3, ECD, COPS8, CASK, CDPF1, FHL2, GPRIN3, TRAF4, DUS4L, MAPK7, ACP3, HSH2D, MLF2, SORBS2, P4HA1,
MRPS33, FBXO45, SLC30A4, STRN, AKIRIN1, SAMD4B, TMEM40, UBE2Q1, FOXG1, KCNK2, CACNB1, BCDIN3D, CASP3, NPPC, GIMAP8, SLC35E1, MICAL1, PHF21B, CPPED1, SLC25A29, APOB, CNIH4, RASGRP2, PPP1CA, GNG2,
A1CF, IRF2BP1, CCDC54, NUDT14, PRKCE, DDX19B, PPP1R15B, CHMP1B, RASGEF1A, KAT2A, TOMM70, DOLPP1, VAMP2, CENPT, JCAD, DISC1, GINS3, DACH1, PRSS38, GPR6, MICU1, DMXL2, TYROBP, STMN1, SLC9A4,
CCNA1, EPHA5, ACY1, CCNE1, CDIPT, FUT2, DLGAP3, GARIN1B, ACTN1, OXCT1, CD47, BTLA, FAT1, GAS2L3, ATP5MF-PTCD1, OAZ3, GNAL, YPEL3, PIK3R5, SSBP3, ADRB1, PDLIM1, OPN1SW, LPL, PDE1A,
STK32C, MYO3A, MBNL2, TPPP2, GBP5, ATP6V0D1, DNAJC10, FLJ22184, MTA1, SLC30A7, GALNT2, TESC, CCN3, IRX6, MARK3, ADORA2A, DCAF17, GRIK5, CPLX3, CYB5A, UPK1A, EGR4, FUT1, STRA8, PTPRU,
ARHGDIA, NECAB2, KRT24, PDE6B, ZBTB14, MMP16, CHST1, NANOS2, TRIM60, SNRPB2

Low expression (335):
LRRD1, SNX22, CEP162, TMEM225, RNF212, TTC38, ANXA1, AP5B1, FGF17, LCN9, HEMGN, ZNF627, SLC13A3, SMOC1, NLRP3, PRR5, PRSS58, KCNJ16, ARHGAP12, IQCF5, SPAST, SLC2A4, GJB6, KRT34, NLRP12,
ITGA8, SLC51A, CYSLTR1, CAPRIN2, CLDN4, GLB1L3, PAQR6, TTC4, ICMT, NRG4, KNDC1, SGCG, ITIH3, OR1M1, CD84, GALM, CYSRT1, MEX3C, CCDC92, TESPA1, TSPAN8, POU2AF3, RERE, ZBTB49, CXCL6,
TEAD1, SPTSSB, HYCC2, TAS2R13, SDSL, FERMT3, MET, HHAT, OR51E1, SIX6, MGMT, ZIC5, TCP11L2, CYP3A7, PIGG, VAMP1, DENND4B, TIE1, SKIDA1, HCN4, DDX47, LAPTM4A, OXLD1, WNT2B, PTGER3,
DOCK7, IVD, KAT5, MPLKIP, IFT70B, SLC16A3, OR4C3, HVCN1, TLR7, SMC6, ZNF24, JUND, ADGRV1, NKAIN4, PRKRA, HAL, MBD5, GGACT, PARVA, SLC38A2, WDR31, GRAP, SERPIND1, PLD1, HPGD,
AIF1, YARS1, AMACR, TMEM145, ABHD11, SLC66A2, HAUS4, GALE, PDIK1L, MRPS11, PHF20, TMEM106C, PALS1, GLUD1, ARHGAP6, PSTPIP1, MOGAT1, IQSEC1, SERP1, NDUFC1, ORC5, LPAR5, TOM1L1, PLCXD2, CLPSL2,
PAPPA2, ZDHHC19, OASL, DNAH7, AVP, SPSB2, TAGLN2, THADA, PABPC5, PGGHG, MAP3K1, TES, CLRN3, RIT2, NOTCH2, ACSM4, NINL, USP40, TSPAN12, CHRM5, ZCRB1, SGO2, NRBP1, ZNF658, KCTD8,
LNPEP, WNT6, TRAF5, PACSIN2, STARD9, RBM4B, TMEM41A, NFYC, ERMARD, MRPS15, CEP41, CETN1, SLC39A13, SLC25A10, PODXL2, MAVS, SHC1, LRIG1, OR51S1, FNBP1, PROM2, SUN3, TAF9B, ATP7B, MC3R,
TEX11, RELA, CDH3, SLC43A1, LGALS3BP, CRPPA, LYSMD3, FAM170B, GRK4, RUBCNL, PHLDB2, ODF4, AUH, PIK3CA, SPR, SREBF1, HENMT1, TRIM28, CREB3L1, ZDHHC21, HDC, RANBP1, C5AR2, DVL3, ETNPPL,
NTN4, PIP4P1, TMCO1, TXNIP, SLC29A4, TNFSF13B, NIPAL1, TSC22D3, ANTKMT, GLI3, MIER1, CCL25, SCN7A, EPHB3, UBASH3A, RHOC, EDN1, CHTF18, SERPINF1, EIF2AK4, KCNJ8, PTH, ADCY8, STAT3, UMODL1,
NAGA, ZFP91, LOC100129924, VWA5B2, NUBPL, FLT1, FCHSD2, DISP2, FAIM2, MCM8, RAB20, CRLF2, ALPK3, EFEMP1, RING1, ITGB5, ZNF559-ZNF177, PCYT1A, DLX5, PCDHB2, SECTM1, GPRC5B, KCTD5, PBLD, TPCN2,
ZDHHC3, DENND1B, RBL2, UPK3B, TBC1D32, ANTXRL, TMEM190, PTPRCAP, CCNE2, GPR183, RTEL1, SAMD3, PSME2, PYGB, EPCIP, DNAJC27, AGBL1, FILIP1L, KCNG4, CRYGD, KCNG2, SEMA6A, TMPRSS11F, TSTD1, SPARCL1,
HCRTR1, PRSS45P, CKMT2, VARS1, ITGA2, PDGFD, DBX1, B3GAT3, PRRX2, MARCO, UCK1, ENDOG, KCNQ4, CAPN2, ANXA5, SCARB1, RNASEH1, CABYR, SYTL3, KBTBD2, CES4A, RPS7, CSHL1, HERPUD1, CCDC82,
MROH7, MUC6, SHH, CYP4F12, FAM161B, SCGN, HOXA5, GADD45GIP1, LAMP1, RASSF4, PGR, SPECC1, SLC39A14, F2RL3, SMARCD2, NT5C3A, EIF1B, NDRG3, KRT81, ADCY7, LTC4S, KLK6, DPYSL2, AKAP12, BICC1,
GTPBP10, TXLNG, SNX4, ANKRD55, GLUL, PARD6G, TMEM202, FGFR3, CYP2C8, FAM168B
